Phenotype: adult mushroom body alpha'-lobe
Species: Drosophila melanogaster
Database: FlyBase phenotype annotations (phenotypic class, or the anatomical structure affected)
Description: Subregion of the adult mushroom body vertical lobe (Ito et al., 2014). It is composed of the vertical branches of alpha'/beta' Kenyon cells (Ito et al., 2014).
Identifier: FBbt:00013691
Synonyms: adult alpha'-lobe; alpha' L; alpha'-lobe of adult mushroom body
Parent terms: is a synaptic neuropil subdomain; is a mushroom body neuropil subdivision; part of vertical lobe of adult mushroom body

Genes whose perturbation gives this phenotype (9):
- Act5C (Actin 5C): Act5C<BG01299> PMID:19519879
- CG13377 (uncharacterized protein): CG13377<BG01596> PMID:19519879
- CG32572 (uncharacterized protein): CG32572<BG01683> PMID:19519879
- CG3638 (uncharacterized protein): Motor<BG00376> PMID:19519879
- dac (dachshund): dac<3> PMID:15818552
- eas (easily shocked): eas<2> PMID:15766757; eas<alaE13> PMID:11691997; eas<unspecified> PMID:11691997; 2 more
- Nab2 (Nuclear polyadenosine RNA-binding 2): Nab2<ex3> PMID:38985523
- sgl (sugarless): sgl<BG01214> PMID:19519879
- tum (tumbleweed): tum<347> PMID:15738386
